Organism: Homo sapiens
Source: Probes & Drugs

Targets (4):
- CTSB (cathepsin B): biochemical pActivity 8.21
- PRE2: binding agent; covalent
- PSMB1 (proteasome 20S subunit beta 1): biochemical pActivity 4.32
- PSMB5 (proteasome 20S subunit beta 5): biochemical pActivity 8.64

Compound: ZL3B
